Organism: Homo sapiens
Source: ChEA3 tissue library, colon
Content: genes co-expressed with the factor in samples of this tissue

Co-expressed genes (300):
PCDHA4, MCF2L2, TCAF2, ZNF826P, TMEM213, FBXO15, CASP14, GLB1L3, SRD5A1, ZYG11A, CFAP69, CACNA1A, CCDC144A, CFAP251, RP5-1000K24.2, ZC3H11D, NXNL2, CYB5R5, ZKSCAN3, TOGARAM2, ZNF667, SLC1A6, IQCF3, SPTLC3, AP002962.1,
GPR137C, SCRG1, ADAMTS16, ERVW-1, L2HGDH, KLRD1, EFCAB6, HTN1, MGAT4C, CLN5, TMEM78, FGF13, AP006285.1, AP006285.2, TMC2, SEC14L6, ADAM32, SLC7A14, CTCFL, ZNF445, ADGRD2, CCL16, KIF6, SSTR2, OR11A1,
ZNF493, CSMD3, ZNF716, PLA2G4D, TRAPPC3L, TBC1D7, RP11-484L7.2, KIR3DX1, CCDC122, PLEKHD1, PRDM14, ZSCAN30, TTC7B, CFAP107, GRM1, SCD5, TMPRSS11B, ST8SIA5, TCTN1, CCDC169, SLC36A3, RP11-169L17.3, EPPIN, CYP46A1, PINLYP,
YWHAQP5, SPATA6L, LDHAL6CP, PGBD4, OPRM1, AP003068.18, ORC6, CNDP1, OLA1P3, FAM227A, CD300LD, EML6, CACNG8, LINC02898, CACNB4, CYP4F8, BSND, MORN3, LCLAT1, RILPL1, CCDC30, PGBD2, FAM228B, CIMIP5, SLC19A4P,
ZNF780A, KCNV1, INTU, PKD1L2, PPP5D1P, TNFRSF9, KCNA7, ZNF99, ACBD7, HNRNPA1P54, RGSL1, SLC24A2, HTRA4, ZNF382, RP11-58E21.1, TPH2, C2CD3, CA6, RPS4XP5, ANKRD7, PARP15, TCF23, NANOG, TEX35, POTEC,
ZNF37BP, FBXW12, PNLIPRP1, GLIPR1L2, BTBD7P1, ANKRD20A8P, ACOXL, UNC13C, CTD-2206N4.4, SLFN12L, SAG, SLITRK5, CFAP221, AC008072.1, GTF2IP7, CLLU1, XKR5, TECRL, CALN1, TTC34, DRC8, GALR1, ZNF891, CTB-167G5.6, AP4S1,
ZNF774, CHRNB4, TP63, ZNF419, UNC45B, DYNAP, RP11-99A14.1, CRPPA, ARHGAP28, CFAP74, RBM22P2, PLA2G2C, RP11-402K9.1, GNRHR2, CEP89, CPAMD8, CCDC38, AC004076.7, ZNF225, NOS2P3, KYNU, C12orf60, GRM6, MAGI2, OR7D2,
KIN, TGM5, ZNF626, ZNF562, WHAMMP2, MTO1, CTD-2062F14.2, USP8, C2orf92, ZNF480, PLEKHA5, TIGD1, GYG2P1, CYP1A2, LRTM3, TPRXL, RP11-484L7.1, ZNF471, PLEKHA1, SULT1C5P, SFXN2, RP11-386I23.1, CFAP92, MTRFR, CNR2,
PCDH15, RP11-583F2.1, NTRK3, CDH7, APELA, BEND2, MYO15A, SHISA9, POU5F2, RP11-74M13.4, ZNF542P, ARHGAP22, KCNH5, SLC4A8, LCMT2, ASPA, RP11-574M7.1, ASB18, MYLK3, DENND2C, KCNB1, NPFFR1, SV2B, XRCC2, A2ML1,
BEST3, RP11-678L1.1, CFL1P1, AVL9, C2orf81, HYDIN, TRPM8, CTD-2554C21.2, ZNF527, HRH4, ATP5F1AP10, FBXO48, TRMT9B, RP11-111M22.2, RHD, HYAL4, GOLGA8IP, HSP90AB7P, ZNHIT3, ZBTB8B, RP11-809N15.3, STK31, ZNF26, CYP27C1, AC073333.1,
NFX1, FAM151B, AKR1B15, KCNJ14, RP11-307A17.2, AC063976.7, NWD1, RP11-597G23.1, DMC1, RP11-453N18.1, SLC36A2, RP11-44F14.1, ANKRD20A19P, CDK4P1, ZNF37A, FAM47E, SLC35E3, EFCAB12, UNC80, SNTG1, ZNF713, IDO2, RAD51D, GPR26, FAM186A,
KAT7, WHAMMP3, ANKRD18B, PDZD7, SFT2D3, ZNF333, SLC9A4, CCDC144BP, SLC16A10, MTCO3P21, GCSAML, KLF8, GRM7, OPA3, KCNG4, C8orf34, ANGPT4, FAM241A, KIAA2012, RCN2, RP1-217P22.2, CPN2, ZDHHC15, BEND6, RP11-294O2.1

Transcription factor: ZFP42 (ZFP42 zinc finger protein)
